Organism: Homo sapiens
Source: DSigDB
Evidence: kinase inhibitor profiling, Kinome Scan panel

Targets (148):
- JAK3 (Janus kinase 3): Kd 260.0 nM
- NTRK2 (neurotrophic receptor tyrosine kinase 2): Kd 190.0 nM
- CSNK1G1 (casein kinase 1 gamma 1): Kd 1000.0 nM
- TTK (TTK protein kinase): Kd 230.0 nM
- MAP4K2 (mitogen-activated protein kinase kinase kinase kinase 2): Kd 100.0 nM
- MAPK11 (mitogen-activated protein kinase 11): Kd 430.0 nM
- ABL2 (ABL proto-oncogene 2, non-receptor tyrosine kinase): Kd 3.4 nM
- MELK (maternal embryonic leucine zipper kinase): Kd 830.0 nM
- FLT3 (fms related receptor tyrosine kinase 3): Kd 0.51 nM; Kd 11.0 nM; Kd 0.74 nM; Kd 2.3 nM
- SRC (SRC proto-oncogene, non-receptor tyrosine kinase): Kd 340.0 nM
- TEK (TEK receptor tyrosine kinase): Kd 19.0 nM
- MAPK10 (mitogen-activated protein kinase 10): Kd 760.0 nM
- MAPK14 (mitogen-activated protein kinase 14): Kd 73.0 nM
- CAMKK2 (calcium/calmodulin dependent protein kinase kinase 2): Kd 220.0 nM
- MKNK1 (MAPK interacting serine/threonine kinase 1): Kd 26.0 nM
- MAP3K19 (mitogen-activated protein kinase kinase kinase 19): Kd 120.0 nM
- CAMKK1 (calcium/calmodulin dependent protein kinase kinase 1): Kd 220.0 nM
- ABL1 (ABL proto-oncogene 1, non-receptor tyrosine kinase): Kd 31.0 nM; Kd 0.93 nM; Kd 2.8 nM; Kd 2.6 nM
- EPHA2 (EPH receptor A2): Kd 160.0 nM
- RIPK1 (receptor interacting serine/threonine kinase 1): Kd 210.0 nM
- NTRK1 (neurotrophic receptor tyrosine kinase 1): Kd 320.0 nM
- FER (FER tyrosine kinase): Kd 590.0 nM
- MST1R (macrophage stimulating 1 receptor): Kd 480.0 nM
- PDGFRA (platelet derived growth factor receptor alpha): Kd 27.0 nM
- CDK16 (cyclin dependent kinase 16): Kd 420.0 nM
- MAP2K4 (mitogen-activated protein kinase kinase 4): Kd 1000.0 nM
- CDKL1 (cyclin dependent kinase like 1): Kd 13.0 nM
- EPHA4 (EPH receptor A4): Kd 400.0 nM
- FRK (fyn related Src family tyrosine kinase): Kd 26.0 nM
- TNIK (TRAF2 and NCK interacting kinase): Kd 69.0 nM
- RPS6KA5 (ribosomal protein S6 kinase A5): Kd 730.0 nM
- STK10 (serine/threonine kinase 10): Kd 0.92 nM
- MAP4K1 (mitogen-activated protein kinase kinase kinase kinase 1): Kd 210.0 nM
- BRAF (B-Raf proto-oncogene, serine/threonine kinase): Kd 130.0 nM
- CSF1R (colony stimulating factor 1 receptor): Kd 5.8 nM
- DDR2 (discoidin domain receptor tyrosine kinase 2): Kd 11.0 nM
- HIPK4 (homeodomain interacting protein kinase 4): Kd 3.9 nM
- CDK19 (cyclin dependent kinase 19): Kd 1.5 nM
- JAK1 (Janus kinase 1): Kd 74.0 nM
- MET (MET proto-oncogene, receptor tyrosine kinase): Kd 93.0 nM; Kd 740.0 nM
- MAP4K4 (mitogen-activated protein kinase kinase kinase kinase 4): Kd 15.0 nM
- FYN (FYN proto-oncogene, Src family tyrosine kinase): Kd 50.0 nM
- CDK17 (cyclin dependent kinase 17): Kd 15.0 nM
- FGFR1 (fibroblast growth factor receptor 1): Kd 620.0 nM
- MYO3B (myosin IIIB): Kd 84.0 nM
- AURKC (aurora kinase C): Kd 740.0 nM
- BLK (BLK proto-oncogene, Src family tyrosine kinase): Kd 30.0 nM
- ITK (IL2 inducible T cell kinase): Kd 990.0 nM
- FLT1 (fms related receptor tyrosine kinase 1): Kd 86.0 nM
- ANKK1 (ankyrin repeat and kinase domain containing 1): Kd 630.0 nM
- HIPK3 (homeodomain interacting protein kinase 3): Kd 4.0 nM
- LIMK1 (LIM domain kinase 1): Kd 770.0 nM
- TAOK3 (TAO kinase 3): Kd 5.8 nM
- HCK (HCK proto-oncogene, Src family tyrosine kinase): Kd 880.0 nM
- TNNI3K (TNNI3 interacting kinase): Kd 170.0 nM
- CDKL2 (cyclin dependent kinase like 2): Kd 0.52 nM
- CDK14 (cyclin dependent kinase 14): Kd 17.0 nM
- TIE1 (tyrosine kinase with immunoglobulin like and EGF like domains 1): Kd 0.29 nM
- HIPK1 (homeodomain interacting protein kinase 1): Kd 170.0 nM
- CIT (citron rho-interacting serine/threonine kinase): Kd 52.0 nM
- RIPK4 (receptor interacting serine/threonine kinase 4): Kd 180.0 nM
- SRMS (src-related kinase lacking C-terminal regulatory tyrosine and N-terminal myristylation sites): Kd 72.0 nM
- CHUK (component of inhibitor of nuclear factor kappa B kinase complex): Kd 41.0 nM
- SYK (spleen associated tyrosine kinase): Kd 600.0 nM
- MINK1 (misshapen like kinase 1): Kd 7.8 nM
- CLK4 (CDC like kinase 4): Kd 290.0 nM
- MAP4K5 (mitogen-activated protein kinase kinase kinase kinase 5): Kd 350.0 nM
- FES (FES proto-oncogene, tyrosine kinase): Kd 360.0 nM
- EPHA3 (EPH receptor A3): Kd 80.0 nM
- MAP3K7 (mitogen-activated protein kinase kinase kinase 7): Kd 1.5 nM
- SGK3 (serum/glucocorticoid regulated kinase family member 3): Kd 150.0 nM
- LYN (LYN proto-oncogene, Src family tyrosine kinase): Kd 14.0 nM
- MUSK (muscle associated receptor tyrosine kinase): Kd 3.1 nM
- ULK2 (unc-51 like autophagy activating kinase 2): Kd 360.0 nM
- SLK (STE20 like kinase): Kd 23.0 nM
- TNK1 (tyrosine kinase non receptor 1): Kd 60.0 nM
- TGFBR2 (transforming growth factor beta receptor 2): Kd 260.0 nM
- CDK3 (cyclin dependent kinase 3): Kd 140.0 nM
- ROCK2 (Rho associated coiled-coil containing protein kinase 2): Kd 390.0 nM
- CLK1 (CDC like kinase 1): Kd 110.0 nM
- MYO3A (myosin IIIA): Kd 41.0 nM
- MAP2K5 (mitogen-activated protein kinase kinase 5): Kd 74.0 nM
- CDKL5 (cyclin dependent kinase like 5): Kd 6.6 nM
- RPS6KB1 (ribosomal protein S6 kinase B1): Kd 120.0 nM
- EPHA5 (EPH receptor A5): Kd 140.0 nM
- MAPK12 (mitogen-activated protein kinase 12): Kd 29.0 nM
- DSTYK (dual serine/threonine and tyrosine protein kinase): Kd 360.0 nM
- MAP2K7 (mitogen-activated protein kinase kinase 7): Kd 27.0 nM
- FLT4 (fms related receptor tyrosine kinase 4): Kd 120.0 nM
- CDK2 (cyclin dependent kinase 2): Kd 450.0 nM
- CDKL3 (cyclin dependent kinase like 3): Kd 3.9 nM
- EPHB1 (EPH receptor B1): Kd 180.0 nM
- MYLK2 (myosin light chain kinase 2): Kd 330.0 nM
- ULK3 (unc-51 like kinase 3): Kd 57.0 nM
- MAPK8 (mitogen-activated protein kinase 8): Kd 460.0 nM
- IKBKB (inhibitor of nuclear factor kappa B kinase subunit beta): Kd 110.0 nM
- TAOK2 (TAO kinase 2): Kd 44.0 nM
- CDK9 (cyclin dependent kinase 9): Kd 190.0 nM
- PDGFRB (platelet derived growth factor receptor beta): Kd 8.1 nM
- LRRK2 (leucine rich repeat kinase 2): Kd 950.0 nM
- CDK13 (cyclin dependent kinase 13): Kd 0.94 nM
- PRKD2 (protein kinase D2): Kd 950.0 nM
- NTRK3 (neurotrophic receptor tyrosine kinase 3): Kd 34.0 nM
- CDK5 (cyclin dependent kinase 5): Kd 550.0 nM
- FGR (FGR proto-oncogene, Src family tyrosine kinase): Kd 190.0 nM
- JAK2 (Janus kinase 2): Kd 910.0 nM
- CDK7 (cyclin dependent kinase 7): Kd 4.6 nM
- CSNK1G3 (casein kinase 1 gamma 3): Kd 97.0 nM
- EPHA8 (EPH receptor A8): Kd 18.0 nM
- STK35 (serine/threonine kinase 35): Kd 16.0 nM
- AXL (AXL receptor tyrosine kinase): Kd 570.0 nM
- CSNK1G2 (casein kinase 1 gamma 2): Kd 950.0 nM
- NLK (nemo like kinase): Kd 160.0 nM
- PRKACB (protein kinase cAMP-activated catalytic subunit beta): Kd 260.0 nM
- MAP3K20 (mitogen-activated protein kinase kinase kinase 20): Kd 2.3 nM
- IRAK1 (interleukin 1 receptor associated kinase 1): Kd 130.0 nM
- TAOK1 (TAO kinase 1): Kd 29.0 nM
- LTK (leukocyte receptor tyrosine kinase): Kd 160.0 nM
- HIPK2 (homeodomain interacting protein kinase 2): Kd 7.3 nM
- CDK4 (cyclin dependent kinase 4): Kd 630.0 nM
- MERTK (MER proto-oncogene, tyrosine kinase): Kd 370.0 nM
- DDR1 (discoidin domain receptor tyrosine kinase 1): Kd 0.69 nM
- EPHA6 (EPH receptor A6): Kd 380.0 nM
- EPHB2 (EPH receptor B2): Kd 130.0 nM
- MAK (male germ cell associated kinase): Kd 1000.0 nM
- MAPK13 (mitogen-activated protein kinase 13): Kd 13.0 nM
- RET (ret proto-oncogene): Kd 3.2 nM; Kd 4.3 nM; Kd 17.0 nM; Kd 4.5 nM
- KIT (KIT proto-oncogene, receptor tyrosine kinase): Kd 5.4 nM; Kd 18.0 nM; Kd 100.0 nM; Kd 2.1 nM
- PTK2B (protein tyrosine kinase 2 beta): Kd 520.0 nM
- CDK18 (cyclin dependent kinase 18): Kd 54.0 nM
- RAF1 (Raf-1 proto-oncogene, serine/threonine kinase): Kd 930.0 nM
- CDK8 (cyclin dependent kinase 8): Kd 1.4 nM
- EGFR (epidermal growth factor receptor): Kd 220.0 nM; Kd 520.0 nM; Kd 550.0 nM; Kd 530.0 nM
- MAP4K3 (mitogen-activated protein kinase kinase kinase kinase 3): Kd 190.0 nM
- MAPK15 (mitogen-activated protein kinase 15): Kd 94.0 nM
- LATS1 (large tumor suppressor kinase 1): Kd 470.0 nM
- MAPK9 (mitogen-activated protein kinase 9): Kd 56.0 nM
- YES1 (YES proto-oncogene 1, Src family tyrosine kinase): Kd 260.0 nM
- STK3 (serine/threonine kinase 3): Kd 860.0 nM
- CDK15 (cyclin dependent kinase 15): Kd 84.0 nM
- DYRK2 (dual specificity tyrosine phosphorylation regulated kinase 2): Kd 210.0 nM
- KDR (kinase insert domain receptor): Kd 200.0 nM
- MAP3K13 (mitogen-activated protein kinase kinase kinase 13): Kd 740.0 nM
- LCK (LCK proto-oncogene, Src family tyrosine kinase): Kd 11.0 nM
- NEK4 (NIMA related kinase 4): Kd 460.0 nM
- RIOK2 (RIO kinase 2): Kd 550.0 nM
- CHEK2 (checkpoint kinase 2): Kd 360.0 nM
- MKNK2 (MAPK interacting serine/threonine kinase 2): Kd 3.0 nM

Compound: AST-487
